Bardet-Biedl syndrome 1
Mus musculus, Rat Genome Database disease ontology annotations

A Bardet-Biedl syndrome that has material basis in homozygous mutation in the BBS1 gene on chromosome 11q13.

Identifier: DOID:0110123
Synonyms: Bardet-Biedl syndrome type 1; BBS1; BBS1-RELATED CILIOPATHY; BBS1-RELATED CONDITION
Parent terms: is a Bardet-Biedl syndrome
Child terms with annotated genes: Bardet-Biedl Syndrome 1/2, Digenic (1)
Evidence codes: IAGP association of genotype and phenotype; IEP expression pattern; ISO sequence orthology

Genes annotated directly (11):
- Stxbp1 (syntaxin binding protein 1): IEP PMID:26216965
- Bbs1 (Bardet-Biedl syndrome 1): IAGP from MouseDO; ISO from CTD; ISO from OMIM; 2 more
- Stx3 (syntaxin 3): IEP PMID:26216965
- Bbs4 (Bardet-Biedl syndrome 4): ISO from ClinVar PMID:20177705
- Bbs12 (Bardet-Biedl syndrome 12): ISO from ClinVar PMID:20498079
- Mkks (McKusick-Kaufman syndrome): ISO from ClinVar
- Bbs2 (Bardet-Biedl syndrome 2): ISO from ClinVar PMID:21642631
- Bbs10 (Bardet-Biedl syndrome 10): ISO from ClinVar PMID:25741868
- Bbs9 (Bardet-Biedl syndrome 9): ISO from ClinVar PMID:23757202
- Ccdc28b (coiled coil domain containing 28B): ISO from CTD; ISO from OMIM; ISO from ClinVar PMID:25741868
- Arl6 (ADP-ribosylation factor-like 6): ISO from CTD; ISO from OMIM; ISO from ClinVar PMID:15258860
